# Adult Astrocytic Tumor

Organism: Homo sapiens
Source: Harmonizome dataset DisGeNET Gene-Disease Associations
Set type: disease
Association: gene-disease associations curated from genetic association studies
Measurement: genetic association by data aggregation from genome-wide association and other genetic association studies

Genes (19):
- EGFR (epidermal growth factor receptor)
- MMP15 (matrix metallopeptidase 15)
- AKT1 (AKT serine/threonine kinase 1)
- MMP16 (matrix metallopeptidase 16)
- NES (nestin)
- GFAP (glial fibrillary acidic protein)
- IDH1 (isocitrate dehydrogenase (NADP(+)) 1)
- PROM1 (prominin 1)
- PTK2B (protein tyrosine kinase 2 beta)
- IDH2 (isocitrate dehydrogenase (NADP(+)) 2)
- ENPP1 (ectonucleotide pyrophosphatase/phosphodiesterase 1)
- PTK2 (protein tyrosine kinase 2)
- AKT2 (AKT serine/threonine kinase 2)
- LGALS3 (galectin 3)
- TP53 (tumor protein p53)
- MMP14 (matrix metallopeptidase 14)
- MMP2 (matrix metallopeptidase 2)
- ATRX (ATRX chromatin remodeler)
- CHST15 (carbohydrate sulfotransferase 15)

Link: https://www.disgenet.org/browser/0/1/0/C1332183
